ACTC1 (Homo sapiens): relations recorded in MSigDB transcription factor motif sets

ACTC1 has its expression controlled by DDIT3; MAZ; MECOM; MEF2A; MYB; PAX4; PAX5; REPIN1; SREBF1; SRF.